Gene list: abnormal central nervous system regeneration
Species: Mus musculus (genes given as human orthologs)
Database: Harmonizome dataset MPO Gene-Phenotype Associations
Description: changes in the ability or inability of healthy central nervous system tissue to regenerate following injury or disease (Mammalian Phenotype Ontology, MP_0003407)
Link: http://www.informatics.jax.org/searches/Phat.cgi?id=MP:0003407
Set type: phenotype
Association: gene-phenotype associations from phenotyping studies of knockout mice
Measurement: association by various assays depending on phenotype

Genes (8):
AVIL, NOS2, PTPRF, PTPRS, RTN4, RTN4R, TNFRSF1A, TNFRSF1B
